ZNF763 (zinc finger protein 763)
Homo sapiens, ChEA3 tissue library, brain

Content: genes co-expressed with the factor in samples of this tissue

Co-expressed genes (300):
AHCYP5, LARP1P1, RP11-508N12.3, AC002984.2, AHCYP2, AHCYP7, RP11-810D13.1, PRDX2P3, YWHAQP6, BAG4, RP11-133N21.7, CALR4P, BNIP3L, FNDC8, SDAD1P1, HSD17B6, CSNK1A1, RP11-642E20.5, SIRPD, RP11-10L12.1, MSL2, KRT8P12, SRSF6, SET, UBE2V1P6,
TIA1, DIXDC1, RP11-429P7.1, PTBP2, FAM171B, CASP2, PCDHGB9P, UBTFL3, ETNK1, RP11-89B16.2, ZNF518B, SKIL, CTC-471J1.10, TXNP6, STMN1, EIF4E, OR52Z1, HARBI1, SBNO1, RP11-177B4.1, DPYSL2, TSN, WDCP, ASPG, RP11-744K17.8,
SIGLEC6, RP11-493L12.6, EYA3, TECRL, MARCHF6, ADAMTSL5, RP11-74M13.4, ZNF286A, TEX35, ZNF138, LRRC1, ADH4, YPEL5P3, TGFBR1, TMEM41B, BOLA2P3, MRPL49P1, RP11-10L12.2, TLK1, H2AB1, LIG3, SOX11, TOB1, PHIP, AC013439.4,
TOM1L1, THUMPD1, RP11-46D6.5, CTD-2315A10.2, WTAP, TMEM33, ENPP7P1, RP1-272E8.1, SINHCAF, DDX3X, SMC1B, CCDC66, PAN3, BNIP2, GPR180, ZNF121, CTD-2195M15.1, TRA2A, POGZ, ZFP82, CNOT2, EIF3EP2, BBIP1, RP4-591B8.2, RAP2C,
SAR1A, MAPK1IP1L, CAPZA2, ST6GAL2, TLE6, ACSM2A, CFAP107, ZNF519, SEC14L6, MMADHC, LOXL4, NANOG, CPN2, OCLN, PCMTD1, SCB-64M4.1, TFAP2C, LINC02898, RP1-161C16.1, ZNF83, PUM2, RP11-677N16.1, INSR, DCAF4L1, LCLAT1,
PPP1R3G, RP11-553E24.1, RP11-153M7.3, NEPNP, B3GALNT1P1, RP11-5P18.1, DCLRE1C, OPN1SW, AC090154.1, BCL11A, ARID2, SYDE2, AF111168.1, AP002962.1, CTD-2301A4.3, STRN3, RP11-383G10.1, SHISA2, MAP1B, GCSAML, TBL1XR1, RP5-1000K24.2, DPPA3, TENT2, RPL7,
WDR75, FANCD2, SLX4IP, RAD52, RP11-749H20.3, MRPL42, ADNP, NHLRC2, TPH2, CXADR, PPP1CB, SSBP2, ANKRD10, DYNAP, MIER1, RP11-21G15.1, RP11-402K9.1, CLK1, LEKR1, TCF23, RNFT2, PTGFRN, GPR119, PRICKLE3, FABP5P12,
PAPOLA, RGPD2, OR7D2, RP11-572P18.1, MORF4L1, ANXA13, RP11-460G11.2, NFIA, CSNK2A2, RP11-212D19.4, EFCAB3, RP11-205M3.1, RO60, AKR1B15, KIR3DX1, MAT1A, ZFP62, EXOC4, SPATA1, RP5-1120P11.4, TMEM236, DNAJC16, AC013264.1, PTEN, RP11-533K11.1,
HBP1, RP11-203P23.2, AMD1P4, CFAP69, IAH1, RP11-498M14.1, THOC2, EPPIN, CCNC, ACSM2B, UACA, SLC39A10, UGT2A1, SPATA6L, EFCAB5, C1orf56, POTEH, PDCD4, RSPH3, TSC22D2, SLIRP-OT1, IQGAP3, ASCC1, REST, MMS22L,
DDX3Y, FUT2BP, SUGT1, STON2, XKR5, SEMA3A, TCEANC, WFDC11, XDH, CRX, CDH2, ZC2HC1A, SYNE2, RPS6KB1, FOXL2NB, AC004076.7, CHP1, TMEM154, RIMKLB, CHORDC1, USHBP1, PRPF39, CEP95, ABHD12B, RP3-399J4.4,
AC092641.2, AK9, RARS2, CFAP96, RP11-5A11.2, THAP12P9, RP11-568K15.1, DRC11L, RP11-16E23.4, TRIM13, POLR1C, RP4-635E18.9, GNAI3, PAFAH1B2, TRIM31, MIDEAS, USP10, PSPHP1, GAPDHP19, ASB4, FCRL3, ZNF286B, PRSS44P, SRSF10, MAP4K5,
KLRC1, NDUFV2P1, MCOLN3, SLC22A25, STXBP4, CYP4F11, RP11-515E23.1, RHEX, NIBAN3, PBOV1, MANEA, ZNF571, NIPSNAP3B, TRMT11, LDHAL6CP, MKRN2OS, HYAL4, ATP8B3, RFESDP1, ATP5F1AP10, INO80D, AC002056.3, METTL3, DUXAP7, CTD-2006C1.13
